Organism: Homo sapiens
Source: Harmonizome dataset GO Biological Process Annotations 2015
Set type: biological process

Genes (30):
- DSP (desmoplakin)
- ANXA1 (annexin A1)
- EGFLAM (EGF like, fibronectin type III and laminin G domains)
- SPOCK2 (SPARC (osteonectin), cwcv and kazal like domains proteoglycan 2)
- COL3A1 (collagen type III alpha 1 chain)
- THBS1 (thrombospondin 1)
- LORICRIN (loricrin cornified envelope precursor protein)
- TGM7 (transglutaminase 7)
- SPRR4 (small proline rich protein 4)
- ABCA7 (ATP binding cassette subfamily A member 7)
- F13A1 (coagulation factor XIII A chain)
- SPRR1A (small proline rich protein 1A)
- TGM3 (transglutaminase 3)
- SPRR1B (small proline rich protein 1B)
- SPOCK3 (SPARC (osteonectin), cwcv and kazal like domains proteoglycan 3)
- CSTA (cystatin A)
- SPRR3 (small proline rich protein 3)
- TGM4 (transglutaminase 4)
- EPB42 (erythrocyte membrane protein band 4.2)
- DCN (decorin)
- IVL (involucrin)
- FN1 (fibronectin 1)
- MAMDC2 (MAM domain containing 2)
- TGM6 (transglutaminase 6)
- TGM1 (transglutaminase 1)
- TGM2 (transglutaminase 2)
- TGM5 (transglutaminase 5)
- NDNF (neuron derived neurotrophic factor)
- EVPL (envoplakin)
- BGN (biglycan)

Set: peptide cross-linking
The formation of a covalent cross-link between or within protein chains. (Gene Ontology, GO_0018149)
Link: http://amigo.geneontology.org/amigo/term/GO:0018149
